integumentary system
Drosophila melanogaster, FlyEnrichr library Anatomy GeneRIF

Set type: genes linked to the term through PubMed papers that mention both

Genes (75):
Stat92E, dpp, ara, Egfr, up, ds, Ubx, SoxN, sd, nmo, Doc3, drl, Duox, Marcal1, Pkn, Ir25a, kkv, ftz-f1, Pi3K92E, Trxr1, pk, mop, br, zip, knk,
tant, scaf, 44217, fz, hop, hth, ct, cry, en, Ir93a, put, bsk, tn, frtz, Doc2, tyn, zfh2, Dll, sqz, ovo, Hr38, yki, Wnt5, Rab23, mirr,
dy, Acp65Aa, Mmp1, Mdr49, bw, nab, tup, resilin, Cyp301a1, rn, mei-41, e, Doc1, Edg84A, salm, hh, CycE, shakB, stg, bi, dsh, wg, Scr, m, Rap1
